Organism: Candida albicans SC5314
Source: Candida Genome Database phenotype annotations

Genes whose perturbation gives this phenotype (1):
- EST3 (telomerase subunit): unspecified, homozygous diploid, classical genetics, D59A, R72A or S92A alleles; integrated in homozygous null mutant background PMID:19172753

Phenotype: telomere length: normal
The average length of telomeres.
